GO0030501 positive regulation of bone mineralization
Homo sapiens, miEAA, miRWalk GO mature

microRNAs (73):
hsa-let-7a-5p, hsa-let-7b-5p, hsa-let-7c-5p, hsa-let-7e-5p, hsa-miR-1-3p, hsa-miR-100-5p, hsa-miR-101-3p, hsa-miR-103a-3p, hsa-miR-10a-5p, hsa-miR-124-3p, hsa-miR-125b-5p, hsa-miR-1260b, hsa-miR-128-3p, hsa-miR-129-5p, hsa-miR-1301-3p, hsa-miR-130a-3p, hsa-miR-130b-3p, hsa-miR-140-3p, hsa-miR-141-3p, hsa-miR-146b-5p, hsa-miR-148a-3p, hsa-miR-148b-3p, hsa-miR-149-5p, hsa-miR-150-5p, hsa-miR-155-5p,
hsa-miR-16-5p, hsa-miR-17-5p, hsa-miR-181c-5p, hsa-mir-186, hsa-miR-186-5p, hsa-miR-18a-5p, hsa-miR-192-5p, hsa-miR-193b-3p, hsa-miR-194-5p, hsa-miR-197-3p, hsa-miR-19a-3p, hsa-miR-19b-3p, hsa-miR-200a-3p, hsa-miR-200c-3p, hsa-miR-204-5p, hsa-miR-20a-5p, hsa-miR-21-5p, hsa-miR-215-5p, hsa-miR-22-3p, hsa-miR-221-3p, hsa-miR-223-3p, hsa-miR-24-3p, hsa-miR-25-3p, hsa-miR-26b-5p, hsa-miR-28-5p,
hsa-miR-29a-3p, hsa-miR-29c-3p, hsa-miR-302c-3p, hsa-miR-30a-5p, hsa-miR-30d-5p, hsa-miR-320a-3p, hsa-miR-328-3p, hsa-miR-335-5p, hsa-miR-342-3p, hsa-miR-34a-5p, hsa-miR-421, hsa-miR-449c-5p, hsa-miR-455-3p, hsa-miR-615-3p, hsa-miR-633, hsa-miR-7-5p, hsa-miR-744-5p, hsa-miR-9-5p, hsa-miR-92a-3p, hsa-miR-92b-3p, hsa-miR-93-3p, hsa-miR-93-5p, hsa-miR-98-5p
